Organism: Homo sapiens
Source: DisGeNET, all sources
Class: Disease or Syndrome

Score 0.3 or more (4):
LMNA, SCN10A, CACNA1D, KCNJ5

Score 0.1 to 0.3 (21):
HLA-DRB1, MT-CO1, MT-CO2, MT-CO3, MT-ND1, MT-ND4, MT-ND5, MT-ND6, MT-TF, MT-TH, MT-TL1, MT-TQ, MT-TS1, MT-TS2, MT-TW, MYBPC3, PEX7, PHYH, RMRP, LDB3, BTNL2

Score below 0.1, mostly text-mined (33):
- TRPM4 (transient receptor potential cation channel subfamily M member 4)
- NKX2-5 (NK2 homeobox 5)
- DES (desmin)
- TRIM21 (tripartite motif containing 21)
- RO60 (Ro60, Y RNA binding protein)
- ACHE (acetylcholinesterase (Yt blood group))
- CALCR (calcitonin receptor)
- CALR (calreticulin)
- CAPG (capping actin protein, gelsolin like)
- ACE (angiotensin I converting enzyme)
- EGR2 (early growth response 2)
- ELAVL1 (ELAV like RNA binding protein 1)
- EMD (emerin)
- IGHG3 (immunoglobulin heavy constant gamma 3 (G3m marker))
- CXCL10 (C-X-C motif chemokine ligand 10)
- CD46 (CD46 molecule)
- MPZ (myelin protein zero)
- REG1A (regenerating family member 1 alpha)
- SCN5A (sodium voltage-gated channel alpha subunit 5)
- SLC6A8 (solute carrier family 6 member 8)
- SNRNP70 (small nuclear ribonucleoprotein U1 subunit 70)
- TGFB1 (transforming growth factor beta 1)
- TNF (tumor necrosis factor)
- TTR (transthyretin)
- CLCA2 (chloride channel accessory 2)
- PANX1 (pannexin 1)
- GAL (galanin and GMAP prepropeptide)
- TLR7 (toll like receptor 7)
- PRKAG2 (protein kinase AMP-activated non-catalytic subunit gamma 2)
- NXF5 (nuclear RNA export factor 5)
- TRPM8 (transient receptor potential cation channel subfamily M member 8)
- MYOCD (myocardin)
- GLDN (gliomedin)

Disease: Heart Block
UMLS: C0018794
